Bacterial Vaginosis
Homo sapiens, Enrichr library DisGeNET

Set type: genes associated with a disease
Resource: https://www.disgenet.org

Genes (37):
- CLSTN1 (calsyntenin 1)
- CRH (corticotropin releasing hormone)
- CRHR1 (corticotropin releasing hormone receptor 1)
- CST1 (cystatin SN)
- CST2 (cystatin SA)
- CST3 (cystatin C)
- CST4 (cystatin S)
- CTNS (cystinosin, lysosomal cystine transporter)
- CXCL10 (C-X-C motif chemokine ligand 10)
- CXCL8 (C-X-C motif chemokine ligand 8)
- DEFA1 (defensin alpha 1)
- DEFA3 (defensin alpha 3)
- DEFA5 (defensin alpha 5)
- DEFB4A (defensin beta 4A)
- FN1 (fibronectin 1)
- HSPD1 (heat shock protein family D (Hsp60) member 1)
- IL10 (interleukin 10)
- IL1A (interleukin 1 alpha)
- IL1B (interleukin 1 beta)
- IL1RN (interleukin 1 receptor antagonist)
- IL4 (interleukin 4)
- IL6 (interleukin 6)
- IL7 (interleukin 7)
- LINC02210-CRHR1 (LINC02210-CRHR1 readthrough)
- MBL2 (mannose binding lectin 2)
- MMP8 (matrix metallopeptidase 8)
- MTA2 (metastasis associated 1 family member 2)
- MTHFR (methylenetetrahydrofolate reductase)
- MYD88 (MYD88 innate immune signal transduction adaptor)
- SIGIRR (single Ig and TIR domain containing)
- SULT2A1 (sulfotransferase family 2A member 1)
- TLR2 (toll like receptor 2)
- TLR4 (toll like receptor 4)
- TLR9 (toll like receptor 9)
- TNF (tumor necrosis factor)
- TNFRSF8 (TNF receptor superfamily member 8)
- ZAP70 (zeta chain of T cell receptor associated protein kinase 70)
